Kinase: RNASEL (ribonuclease L)
Organism: Homo sapiens
Source: KEA3, HIPPIE library
Content: binding partners from HIPPIE

Interacting proteins (15):
ABCE1, AR, DOCK5, HIF1AN, IL13RA2, IQGAP1, KIF23, LPAR4, RNASEL, SLC15A1, SLC37A3, ST8SIA4, SYP, TCF12, TP53
